# fat content variant

Organism: Caenorhabditis elegans
Source: WormBase phenotype annotations
Further genes annotated only to more specific terms: 738

Animals exhibit variations in the amount of fat or lipids present in the organism compared to control animals.

Genes whose perturbation gives this phenotype (14):
- kri-1 (FERM domain-containing protein): (RNAi) WBPaper00032310
- dhs-28 (Ketoreductase domain-containing protein): (allele) WBPaper00032517
- blmp-1 (B lymphocyte-induced maturation protein 1 homolog): (allele) WB:WBVar00249587
- hlh-15 (Helix-loop-helix protein 15): (allele) WB:WBVar00250749; (allele) WB:WBVar00250788
- glr-1 (Glutamate receptor 1): (allele) WBPaper00032082
- F52H3.6 (Serine/threonine-protein phosphatase): (allele) WB:WBVar00251133; (allele) WB:WBVar00251152
- sbp-1 (Processed sterol regulatory element binding protein sbp-1): (RNAi) WBPaper00027707
- nhr-156 (Nuclear Hormone Receptor family): (allele) WB:WBVar00250783
- mdt-15 (Mediator of RNA polymerase II transcription subunit 15): (allele) WBPaper00031850; (RNAi) WBPaper00031850; (RNAi) WBPaper00027707; 1 more
- nmr-1 (LITAF domain-containing protein): (allele) WBPaper00032082
- atx-2 (Ataxin-2 homolog;Sm domain-containing protein): (RNAi) WBPaper00049901
- daf-22 (Non-specific lipid-transfer protein-like 2): (allele) WBPaper00032517
- ins-29 (INSulin related): (allele) WB:WBVar00250883
- glr-7 (GLutamate Receptor family (AMPA)): (allele) WB:WBVar00250788

Identifier: WBPhenotype:0001182
Parent terms: is a lipid metabolism variant
Child terms with annotated genes: fat content reduced (471); fat content increased (288)
